GO term: F-bar domain binding
Species: Schizosaccharomyces pombe
Database: Gene Ontology annotations
Description: Binding to an F-BAR domain of a protein, a domain of about 60 residues that occurs in a wide range of cytoskeletal proteins.
Identifier: GO:1990808
Parent terms: is a protein domain specific binding
Aspect: molecular function
Evidence codes: IPI physical interaction

Genes annotated directly (2):
- pxl1 (paxillin-like protein Pxl1): enables, IPI with cdc15 (occurs in mitotic actomyosin contractile ring) PMID:34133210
- cdc12 (cytokinetic formin Cdc12): enables, IPI with cdc15 PMID:25688133; IPI with cdc15 (occurs in medial cortex; part of mitotic actomyosin contractile ring assembly) PMID:29343550
